# ureter smooth muscle cell differentiation (GO:0072193)

Organism: Mus musculus
Source: miEAA, GO Annotations indirect mature

microRNAs (15):
mmu-miR-106b-5p, mmu-miR-124-3p, mmu-miR-124-5p, mmu-miR-145a-5p, mmu-miR-17-5p, mmu-miR-188-3p, mmu-miR-202-3p, mmu-miR-202-5p, mmu-miR-20a-5p, mmu-miR-2183, mmu-miR-3057-3p, mmu-miR-343, mmu-miR-3473c, mmu-miR-568, mmu-miR-712-5p
